Organism: Mus musculus
Source: miEAA, miRTarBase mature

microRNAs (10):
mmu-miR-181a-5p mmu-miR-1903 mmu-miR-3103-3p mmu-miR-329-3p mmu-miR-362-3p mmu-miR-466n-5p mmu-miR-592-5p mmu-miR-669n mmu-miR-682 mmu-miR-802-5p

microRNA set: Gpr146
